microRNA set: signal transduction in response to DNA damage (GO:0042770)
Species: Homo sapiens
Database: miEAA, GO Annotations indirect mature

microRNAs (462):
hsa-miR-30e-5p, hsa-miR-7113-3p, hsa-miR-6778-5p, hsa-let-7e-5p, hsa-miR-7854-3p, hsa-miR-4747-5p, hsa-miR-4294, hsa-miR-22-3p, hsa-miR-6077, hsa-miR-125b-5p, hsa-miR-186-3p, hsa-miR-519b-3p, hsa-miR-620, hsa-miR-29a-3p, hsa-miR-3929, hsa-miR-4649-3p, hsa-miR-4524b-3p, hsa-miR-7107-5p, hsa-miR-4793-3p, hsa-miR-218-5p, hsa-miR-200b-3p, hsa-miR-4287, hsa-miR-3942-3p, hsa-miR-508-5p, hsa-miR-4680-5p,
hsa-miR-4755-5p, hsa-miR-548d-5p, hsa-miR-548c-5p, hsa-miR-5695, hsa-miR-342-3p, hsa-miR-3155b, hsa-miR-548h-3p, hsa-miR-922, hsa-miR-766-3p, hsa-miR-550a-3p, hsa-miR-335-3p, hsa-miR-4803, hsa-miR-744-3p, hsa-miR-4801, hsa-miR-129-5p, hsa-miR-5701, hsa-miR-4524a-3p, hsa-miR-383-3p, hsa-miR-3144-3p, hsa-miR-6165, hsa-miR-2054, hsa-miR-370-3p, hsa-miR-3622b-5p, hsa-miR-199a-3p, hsa-miR-148b-3p,
hsa-miR-548f-5p, hsa-miR-548i, hsa-miR-548au-5p, hsa-miR-2682-3p, hsa-miR-6081, hsa-miR-5698, hsa-miR-16-2-3p, hsa-miR-4510, hsa-miR-6815-5p, hsa-miR-548b-5p, hsa-miR-4282, hsa-miR-6771-5p, hsa-miR-6504-3p, hsa-miR-503-5p, hsa-miR-7106-5p, hsa-miR-20a-3p, hsa-miR-4295, hsa-miR-4799-3p, hsa-miR-96-3p, hsa-miR-4492, hsa-miR-4747-3p, hsa-miR-6884-5p, hsa-miR-2467-3p, hsa-miR-219b-3p, hsa-miR-4756-3p,
hsa-miR-1255a, hsa-miR-668-3p, hsa-miR-4279, hsa-miR-3941, hsa-miR-18b-5p, hsa-miR-548ae-3p, hsa-miR-1279, hsa-miR-18a-3p, hsa-miR-6832-3p, hsa-miR-4695-5p, hsa-miR-4498, hsa-miR-548j-3p, hsa-miR-302a-5p, hsa-miR-6769a-3p, hsa-miR-6791-3p, hsa-miR-3666, hsa-miR-4774-3p, hsa-miR-105-5p, hsa-miR-425-5p, hsa-miR-6840-3p, hsa-miR-1270, hsa-miR-377-3p, hsa-miR-1468-3p, hsa-miR-5001-5p, hsa-miR-195-5p,
hsa-miR-195-3p, hsa-miR-221-5p, hsa-miR-149-3p, hsa-miR-122-5p, hsa-miR-5696, hsa-miR-1908-5p, hsa-miR-5697, hsa-miR-203a-3p, hsa-miR-1827, hsa-miR-17-3p, hsa-miR-6129, hsa-miR-6501-5p, hsa-miR-17-5p, hsa-miR-4719, hsa-miR-181b-5p, hsa-miR-548ac, hsa-miR-376c-3p, hsa-miR-548ad-5p, hsa-miR-1324, hsa-miR-663a, hsa-miR-383-5p, hsa-miR-4418, hsa-miR-4735-3p, hsa-miR-6820-3p, hsa-miR-19b-3p,
hsa-miR-3133, hsa-miR-3126-5p, hsa-miR-1234-3p, hsa-miR-4749-5p, hsa-miR-548g-5p, hsa-miR-454-3p, hsa-miR-26b-5p, hsa-miR-4731-3p, hsa-miR-3120-3p, hsa-miR-6865-5p, hsa-miR-1250-3p, hsa-miR-548y, hsa-miR-4478, hsa-miR-100-5p, hsa-miR-301b-3p, hsa-miR-4718, hsa-miR-6834-5p, hsa-miR-5681b, hsa-miR-4511, hsa-miR-4712-3p, hsa-miR-26a-5p, hsa-miR-6511a-5p, hsa-miR-149-5p, hsa-miR-4999-3p, hsa-miR-4537,
hsa-miR-595, hsa-miR-124-3p, hsa-miR-629-3p, hsa-miR-139-3p, hsa-miR-4672, hsa-miR-492, hsa-miR-185-3p, hsa-miR-518a-5p, hsa-miR-224-3p, hsa-miR-30b-5p, hsa-miR-4720-5p, hsa-miR-4252, hsa-miR-6074, hsa-miR-6804-5p, hsa-miR-7159-3p, hsa-miR-548am-3p, hsa-miR-509-5p, hsa-miR-197-3p, hsa-miR-5197-3p, hsa-miR-3680-3p, hsa-miR-374b-3p, hsa-miR-6875-5p, hsa-miR-4723-5p, hsa-miR-8055, hsa-miR-128-3p,
hsa-miR-125a-3p, hsa-miR-24-3p, hsa-miR-155-5p, hsa-miR-148a-3p, hsa-miR-204-5p, hsa-miR-3613-3p, hsa-miR-3136-3p, hsa-miR-4706, hsa-miR-548aq-3p, hsa-miR-205-3p, hsa-miR-153-5p, hsa-miR-125a-5p, hsa-miR-4482-3p, hsa-miR-7-5p, hsa-miR-548bb-5p, hsa-miR-3194-3p, hsa-miR-6831-3p, hsa-miR-664b-3p, hsa-miR-548d-3p, hsa-miR-145-5p, hsa-miR-548z, hsa-miR-4735-5p, hsa-miR-18a-5p, hsa-miR-141-5p, hsa-miR-4632-3p,
hsa-miR-513b-3p, hsa-miR-433-3p, hsa-miR-324-3p, hsa-miR-4531, hsa-miR-1233-5p, hsa-miR-1537-5p, hsa-miR-6734-5p, hsa-miR-200a-3p, hsa-miR-421, hsa-miR-6787-5p, hsa-miR-6867-3p, hsa-miR-665, hsa-miR-1910-3p, hsa-miR-6864-3p, hsa-miR-4524a-5p, hsa-miR-4454, hsa-miR-1226-5p, hsa-miR-4519, hsa-miR-216a-3p, hsa-miR-6808-5p, hsa-miR-548a-5p, hsa-miR-4524b-5p, hsa-miR-6133, hsa-miR-182-5p, hsa-miR-485-5p,
hsa-miR-548x-3p, hsa-miR-5582-5p, hsa-miR-7160-5p, hsa-miR-141-3p, hsa-miR-548ab, hsa-miR-920, hsa-miR-2113, hsa-miR-6130, hsa-miR-548an, hsa-miR-9-3p, hsa-miR-19a-3p, hsa-miR-101-5p, hsa-miR-1255b-5p, hsa-miR-548aj-5p, hsa-miR-6760-3p, hsa-miR-3928-3p, hsa-miR-607, hsa-miR-559, hsa-miR-6127, hsa-miR-7155-3p, hsa-miR-6781-3p, hsa-miR-466, hsa-miR-760, hsa-miR-5196-5p, hsa-miR-8070,
hsa-miR-548ay-5p, hsa-miR-627-3p, hsa-miR-5682, hsa-miR-92b-3p, hsa-miR-585-5p, hsa-miR-548ah-3p, hsa-miR-519a-3p, hsa-miR-193b-3p, hsa-miR-4722-5p, hsa-miR-181c-5p, hsa-miR-557, hsa-miR-582-5p, hsa-miR-545-3p, hsa-miR-548w, hsa-miR-7153-3p, hsa-miR-4715-3p, hsa-miR-548h-5p, hsa-miR-106a-5p, hsa-miR-744-5p, hsa-miR-519c-3p, hsa-miR-940, hsa-miR-423-3p, hsa-miR-623, hsa-miR-6783-5p, hsa-miR-34a-5p,
hsa-miR-424-5p, hsa-miR-4469, hsa-miR-30a-5p, hsa-miR-214-3p, hsa-miR-548b-3p, hsa-miR-6891-5p, hsa-miR-181d-5p, hsa-miR-2053, hsa-miR-4423-5p, hsa-miR-16-5p, hsa-miR-513a-5p, hsa-miR-1227-3p, hsa-miR-3164, hsa-miR-507, hsa-miR-558, hsa-miR-4779, hsa-miR-215-3p, hsa-miR-6090, hsa-miR-4678, hsa-miR-152-3p, hsa-miR-548ak, hsa-miR-6827-5p, hsa-miR-1306-5p, hsa-miR-3166, hsa-miR-483-5p,
hsa-miR-3612, hsa-miR-548ar-5p, hsa-miR-6892-3p, hsa-miR-3155a, hsa-miR-5586-3p, hsa-miR-130a-3p, hsa-miR-375-3p, hsa-miR-133a-3p, hsa-miR-4465, hsa-miR-4733-3p, hsa-miR-411-5p, hsa-miR-6083, hsa-miR-367-5p, hsa-miR-34b-3p, hsa-miR-30c-5p, hsa-miR-29b-3p, hsa-miR-374a-5p, hsa-miR-1304-5p, hsa-miR-3672, hsa-miR-211-5p, hsa-miR-1208, hsa-miR-603, hsa-miR-548aj-3p, hsa-miR-5587-5p, hsa-miR-6757-3p,
hsa-miR-6746-5p, hsa-miR-6802-5p, hsa-miR-15b-5p, hsa-miR-762, hsa-miR-527, hsa-miR-130b-3p, hsa-miR-548q, hsa-miR-4262, hsa-miR-484, hsa-miR-3149, hsa-miR-3919, hsa-miR-3137, hsa-let-7b-5p, hsa-miR-548as-5p, hsa-miR-6759-3p, hsa-miR-3691-3p, hsa-miR-181a-2-3p, hsa-miR-5694, hsa-miR-572, hsa-miR-378a-5p, hsa-miR-548ap-5p, hsa-miR-646, hsa-miR-450b-5p, hsa-miR-135b-3p, hsa-miR-8485,
hsa-miR-643, hsa-miR-1267, hsa-miR-590-3p, hsa-miR-550b-2-5p, hsa-miR-7853-5p, hsa-miR-8073, hsa-miR-4768-3p, hsa-miR-320b, hsa-miR-7111-5p, hsa-miR-522-3p, hsa-miR-99b-5p, hsa-miR-15a-5p, hsa-miR-6872-3p, hsa-miR-583, hsa-miR-6726-5p, hsa-miR-548am-5p, hsa-miR-6739-5p, hsa-miR-2276-5p, hsa-miR-9500, hsa-miR-1297, hsa-miR-27b-3p, hsa-miR-3934-5p, hsa-miR-6825-5p, hsa-miR-1226-3p, hsa-miR-1913,
hsa-miR-378a-3p, hsa-let-7a-5p, hsa-miR-423-5p, hsa-miR-3621, hsa-miR-3184-5p, hsa-miR-6893-5p, hsa-miR-329-3p, hsa-miR-205-5p, hsa-miR-4775, hsa-miR-505-3p, hsa-miR-615-3p, hsa-miR-548x-5p, hsa-miR-223-3p, hsa-miR-4789-3p, hsa-miR-3064-3p, hsa-miR-4300, hsa-miR-650, hsa-miR-6870-5p, hsa-miR-6733-5p, hsa-miR-432-5p, hsa-miR-1178-5p, hsa-miR-579-3p, hsa-miR-3173-3p, hsa-miR-1305, hsa-miR-548bb-3p,
hsa-miR-548ae-5p, hsa-miR-660-3p, hsa-miR-509-3-5p, hsa-miR-455-3p, hsa-miR-324-5p, hsa-miR-4685-3p, hsa-miR-3153, hsa-miR-3915, hsa-miR-7151-3p, hsa-miR-5591-5p, hsa-miR-541-5p, hsa-miR-362-3p, hsa-miR-410-3p, hsa-miR-3681-3p, hsa-miR-548e-5p, hsa-miR-101-3p, hsa-miR-5008-5p, hsa-miR-6736-3p, hsa-miR-190a-3p, hsa-miR-625-3p, hsa-miR-543, hsa-miR-548aw, hsa-miR-3152-5p, hsa-miR-5006-3p, hsa-miR-6829-3p,
hsa-miR-139-5p, hsa-miR-301a-3p, hsa-miR-4762-5p, hsa-miR-1183, hsa-miR-4781-5p, hsa-miR-7703, hsa-miR-497-5p, hsa-miR-3680-5p, hsa-miR-323a-3p, hsa-miR-548j-5p, hsa-miR-6836-3p, hsa-miR-504-5p, hsa-miR-548o-5p, hsa-miR-331-5p, hsa-miR-6507-5p, hsa-miR-1281, hsa-miR-8068, hsa-miR-765, hsa-miR-6838-5p, hsa-miR-764, hsa-miR-30d-5p, hsa-miR-4999-5p, hsa-miR-181a-5p, hsa-miR-548aq-5p, hsa-miR-4438,
hsa-miR-4508, hsa-miR-92a-3p, hsa-miR-302f, hsa-miR-548n, hsa-miR-5007-3p, hsa-miR-513b-5p, hsa-miR-5588-5p, hsa-miR-27a-3p, hsa-miR-93-5p, hsa-miR-6832-5p, hsa-miR-6773-3p, hsa-miR-642a-5p
